severe growth deficiency-strabismus-extensive dermal melanocytosis-intellectual disability syndrome
Homo sapiens, GenCC gene-disease validity submissions

Identifier: MONDO:0014886

Genes (1):
- PUS3 (pseudouridine synthase 3): moderate (autosomal recessive, Ambry Genetics); strong (autosomal recessive, Labcorp Genetics (formerly Invitae)) PMID:27055666 PMID:28454995; definitive (autosomal recessive, G2P) PMID:27055666 PMID:30308082; strong (autosomal recessive, PanelApp Australia) PMID:27055666 PMID:28454995; 1 more
